acyl-CoA metabolic process
Nakaseomyces glabratus CBS 138, Gene Ontology annotations

The chemical reactions and pathways involving acyl-CoA, any derivative of coenzyme A in which the sulfhydryl group is in thiolester linkage with an acyl group.

Identifier: GO:0006637
Synonyms: acyl-CoA metabolism
Parent terms: is a nucleoside phosphate metabolic process; is a sulfur compound metabolic process; is a purine-containing compound metabolic process
Child terms with annotated genes: acetyl-CoA metabolic process (6); acyl-CoA biosynthetic process (3)
Aspect: biological process
Evidence codes: IEA electronic annotation

Genes annotated directly (1):
- CAGL0B04059g: acts upstream of or within, IEA

Further genes annotated to more specific terms (6):
HMG1, CAGL0B02717g, CAGL0L00649g, ERG13, CAGL0M06721g, CAGL0C03630g
